# mmu-miR-6930-3p

Organism: Mus musculus
Source: DIANA-TarBase v9

Targets supported by HITS-CLIP (1):
Pcyt1b
